Gene set: Abnormal Incisor Morphology (MP:0005358)
Species: Mus musculus
Database: Enrichr library KOMP2 Mouse Phenotypes 2022
Set type: genes associated with a phenotype
Resource: https://www.mousephenotype.org/

Genes (10):
Ide Tchp Exoc3l2 Hsp90aa1 Setd5 Jmjd4 Ltbp1 Slc25a21 Pvr Aff3
